severe congenital neutropenia
Saccharomyces cerevisiae S288C, Alliance of Genome Resources disease annotations

A neutropenia characterized by a maturation arrest of granulopoiesis at the level or promyelocytes and early onset of severe bacterial infections.

Identifier: DOID:0050590
Synonyms: congenital neutropenia; primary neutropenia; severe infantile genetic agranulocytosis; severe infantile genetic neutropenia
Parent terms: is a physical disorder; is a neutropenia
Child terms with annotated genes: X-linked severe congenital neutropenia (1); autosomal dominant severe congenital neutropenia (1); severe congenital neutropenia 5 (1)
Evidence codes: IEA electronic annotation; ISS sequence or structural similarity

Associated genes (7):
- DBF4 (protein serine/threonine kinase activating protein DBF4): implicated, ISS based on DBF4 (Hsa) PMID:36841265
- HSP104 (chaperone ATPase HSP104): implicated via orthology, IEA based on CLPB (Hsa)
- HSP78 (chaperone ATPase HSP78): implicated via orthology, IEA based on CLPB (Hsa)
- RET3 (coatomer subunit zeta): implicated via orthology, IEA based on COPZ1 (Hsa)
- SEC61 (translocon subunit SEC61): implicated via orthology, IEA based on SEC61A1 (Hsa)
- SRP68 (signal recognition particle subunit SRP68): implicated via orthology, IEA based on SRP68 (Hsa)
- SSH1 (Ssh1p): implicated via orthology, IEA based on SEC61A1 (Hsa)

Further genes annotated to more specific terms (3):
LAS17 SRP54 VPS45
